abnormal cognition
Rattus norvegicus, Rat Genome Database, Mammalian Phenotype annotations

any anomaly in the operation of the mind by which an organism becomes aware of objects of thought or perception; it includes the mental activities associated with thinking, learning, and memory

Identifier: MP:0014114
Parent terms: is a abnormal behavior
Child terms with annotated genes: abnormal learning/memory/conditioning (33); cognitive inflexibility (2); abnormal auditory behavior (1)

Genes whose perturbation gives this phenotype (2):
- Ccr3 (C-C motif chemokine receptor 3): PMID:39156650
- Dmd (dystrophin): PMID:41502415

Further genes annotated to more specific terms (33):
- Ube3a (ubiquitin protein ligase E3A)
- Galt (galactose-1-phosphate uridylyltransferase)
- Lamp2 (lysosome associated membrane protein 2)
- Adcy3 (adenylate cyclase 3)
- Ahr (aryl hydrocarbon receptor)
- Nr3c1 (nuclear receptor subfamily 3, group C, member 1)
- Nrg1 (neuregulin 1)
- Cacna1c (calcium voltage-gated channel subunit alpha1 C)
- Nrxn1 (neurexin 1)
- Ngly1 (N-glycanase 1)
- Gnal (G protein subunit alpha L)
- Prkcz (protein kinase C, zeta)
- Comt (catechol-O-methyltransferase)
- Twf1 (twinfilin actin-binding protein 1)
- Pnoc (prepronociceptin)
- Rin1 (Ras and Rab interactor 1)
- Rnaset2 (ribonuclease T2)
- Shank2 (SH3 and multiple ankyrin repeat domains 2)
- Oprl1 (opioid related nociceptin receptor 1)
- Slc6a4 (solute carrier family 6 member 4)
- Htt (huntingtin)
- Fmr1 (fragile X messenger ribonucleoprotein 1)
- Chrna7 (cholinergic receptor nicotinic alpha 7 subunit)
- Cplx1 (complexin 1)
- Cntnap2 (contactin associated protein 2)
- Gad1 (glutamate decarboxylase 1)
- Bscl2 (BSCL2 lipid droplet biogenesis associated, seipin)
- Bdnf (brain-derived neurotrophic factor)
- Kdr (kinase insert domain receptor)
- Gria2 (glutamate ionotropic receptor AMPA type subunit 2)
- Drd2 (dopamine receptor D2)
- Kit (KIT proto-oncogene receptor tyrosine kinase)
- Dpp4 (dipeptidylpeptidase 4)
